# maintenance of protein complex location in cytoplasm

Organism: Rattus norvegicus
Source: Gene Ontology annotations
Aspect: biological process
Evidence codes: ISO sequence orthology

Any process in which a protein complex is maintained in a specific location within the cytoplasm and is prevented from moving elsewhere.

Genes annotated directly (1):
- Tacc3 (transforming, acidic coiled-coil containing protein 3): acts upstream of or within, ISO

Identifier: GO:0098545
Parent terms: is a maintenance of location in cell; is a maintenance of protein complex location
